Organism: Homo sapiens
Source: miEAA, miRTarBase mature

microRNAs (44):
hsa-miR-1224-3p, hsa-miR-520b-3p, hsa-miR-520a-3p, hsa-miR-373-3p, hsa-miR-106a-5p, hsa-miR-6729-3p, hsa-miR-302d-3p, hsa-miR-520h, hsa-miR-186-3p, hsa-miR-520d-3p, hsa-miR-520e-3p, hsa-miR-17-5p, hsa-miR-4480, hsa-miR-372-3p, hsa-miR-1913, hsa-miR-20b-5p, hsa-miR-3691-3p, hsa-miR-18a-3p, hsa-miR-150-5p, hsa-miR-4258, hsa-miR-6778-3p, hsa-miR-302c-3p, hsa-miR-526b-3p, hsa-miR-302b-3p, hsa-miR-93-5p,
hsa-miR-6790-3p, hsa-miR-378a-5p, hsa-miR-324-3p, hsa-miR-764, hsa-miR-520g-3p, hsa-miR-512-3p, hsa-miR-5588-3p, hsa-miR-7158-3p, hsa-miR-302e, hsa-miR-125a-3p, hsa-miR-520c-3p, hsa-miR-6821-3p, hsa-miR-203b-3p, hsa-miR-302a-3p, hsa-miR-3934-5p, hsa-miR-20a-5p, hsa-miR-4680-5p, hsa-miR-106b-5p, hsa-miR-519d-3p

microRNA set: STAC2
